# Neurocysticercosis

Organism: Homo sapiens
Source: Harmonizome dataset DisGeNET Gene-Disease Associations
Set type: disease
Association: gene-disease associations curated from genetic association studies
Measurement: genetic association by data aggregation from genome-wide association and other genetic association studies

Genes (34):
GFAP, TNF, ISG20, TACSTD2, CD14, FAS, EPC1, CD38, IL2RA, GSTM1, MT-CO1, HLA-A, TRAF1, GSTP1, GSTM3, HPRT1, FOLH1, TAC1, MMP9, GSTT1, SLC12A3, HPGDS, ALK, TLR4, IFNG,
SLCO6A1, FGF2, MT-CYB, GSTK1, FOXP3, CTSB, VEGFA, IL10, ICAM1

Link: https://www.disgenet.org/browser/0/1/0/C0338437
